Organism: Homo sapiens
Source: Enrichr library Virus-Host PPI P-HIPSTer 2020
Set type: human proteins that interact, or are predicted to interact, with a virus or viral protein
Resource: http://phipster.org/

Genes (114):
SAFB, YWHAZ, YY1, CD8A, HNRNPH1, RBM4, HNRNPM, RBM42, RNPS1, RBMY1A1, YWHAQ, NUDT21, GAR1, CTNNB1, NONO, RBMS1, RBM28, HNRNPL, SF3B4, RBMY1E, CELF6, RBM34, SLIRP, SREK1, YWHAB,
PPIL4, PABPC5, DAZ2, RBM39, TRA2A, STAT3, CPEB4, YWHAH, GSK3B, RBM7, SYNCRIP, PABPC4L, DAZ3, SRSF6, YWHAG, HNRNPR, NIFK, RBM20, SRSF5, RBM11, RBM25, RBM45, EWSR1, ESR1, PTBP2,
BRCA1, RBM18, VARS1, SRC, ELAVL1, RBM38, TRIM28, CELF5, NMI, PFAS, CPSF6, IFI35, HNRNPC, HNRNPF, YWHAE, HNRNPA3, PUF60, RBM27, SRSF10, NUCLEOLIN, RBM44, RBMS3, TRNAU1AP, ATM, CSNK2A1,
SCAF8, HNRNPA2B1, SFN, CDK2, PABPC1, CSTF2T, U2AF2, PTBP3, SRSF12, TP53, SRSF4, RBM14, RBM8A, SP1, PABPC1L2A, TRIB3, SRSF9, ALYREF, VCAM1, RBM48, RBM19, APP, SFPQ, DAZ4, PTBP1,
HNRNPA0, RCAN3, RALY, LEMD3, SRSF1, ARHGEF4, HNRNPA1, STAT1, GRSF1, CELF1, DND1, GRB2, CIRBP, NCBP1

Set: Human adenovirus 66 100 kDa hexon assembly-associated protein (gene: L4)
